response to nitric oxide
Rattus norvegicus, Gene Ontology annotations

Any process that results in a change in state or activity of a cell or an organism (in terms of movement, secretion, enzyme production, gene expression, etc.) as a result of a nitric oxide stimulus.

Identifier: GO:0071731
Parent terms: is a response to nitrogen compound; is a response to oxygen-containing compound
Child terms with annotated genes: cellular response to nitric oxide (27)
Aspect: biological process
Evidence codes: IEA electronic annotation; IEP expression pattern; IMP mutant phenotype; ISO sequence orthology; ISS sequence or structural similarity

Genes annotated directly (6):
- Nos1 (nitric oxide synthase 1): involved in, IEP PMID:20473255
- Bmp4 (bone morphogenetic protein 4): involved in, IEP PMID:15991191
- Npy2r (neuropeptide Y receptor Y2): involved in, IMP PMID:11711887
- Il1r1 (interleukin 1 receptor type 1): involved in, IEP PMID:10375024
- Fbn1 (fibrillin 1): involved in, IEA; ISO
- Egln1 (egl-9 family hypoxia-inducible factor 1): involved in, ISS; ISO

Genes annotated directly: involved in, ISO (4):
Ccl19, Itgav, Scn11a, Txn1

Further genes annotated to more specific terms (27):
Aifm1, Aqp1, Atp5f1a, Atp5f1c, Bcar1, Bcl2l1, Ccna2, Cflar, Crk, Crp, Dnm2, Dpep1, Foxo1, Gata5, Gucy1b1, Hnrnpd, Kcnc2, Mapk8, Mb, Ptpn1, Rasd1, Sftpa1, Sftpb, Sftpc, Thbs1,
Tpo, Traf2
